Helicobacter-associated gastritis
Homo sapiens, Enrichr library DisGeNET

Set type: genes associated with a disease
Resource: https://www.disgenet.org

Genes (20):
CTSK, HBEGF, MUC1, CXCL10, TLR4, PTGS1, IL17C, CTSZ, AREG, CCR7, IL15, TNF, IRF5, CAV1, F2R, MT-CO1, CCR6, TNFRSF1A, CCL20, CXCL8
